# MP:0001190 reddish skin

Organism: Mus musculus
Source: Enrichr library MGI Mammalian Phenotype 2017
Set type: genes associated with a phenotype

Genes (26):
- Abca12 (ATP-binding cassette, sub-family A member 12)
- Alox12b (arachidonate 12-lipoxygenase, 12R type)
- Cers3 (ceramide synthase 3)
- Ctse (cathepsin E)
- Dgat1 (diacylglycerol O-acyltransferase 1)
- Dsg4 (desmoglein 4)
- E2f2 (E2F transcription factor 2)
- Elovl1 (ELOVL fatty acid elongase 1)
- Elovl4 (ELOVL fatty acid elongase 4)
- Ercc2 (excision repair cross-complementing rodent repair deficiency, complementation group 2)
- Gba1 (glucosylceramidase beta 1)
- Hbb (hemoglobin beta chain complex)
- Irf2 (interferon regulatory factor 2)
- Kit (Kit proto-oncogene receptor tyrosine kinase)
- Krt10 (keratin 10)
- Lamc2 (laminin, gamma 2)
- Nfkbia (nuclear factor of kappa light polypeptide gene enhancer in B cells inhibitor, alpha)
- Nfkbiz (nuclear factor of kappa light polypeptide gene enhancer in B cells inhibitor, zeta)
- Pkp3 (plakophilin 3)
- Relb (Relb proto-oncogene, NFKB subunit)
- Sharpin (SHANK-associated RH domain interacting protein)
- Socs3 (suppressor of cytokine signaling 3)
- Spink5 (serine peptidase inhibitor, Kazal type 5)
- St14 (suppression of tumorigenicity 14 (colon carcinoma))
- Tgm1 (transglutaminase 1, K polypeptide)
- Xpa (xeroderma pigmentosum, complementation group A)
